Glossalgia
Homo sapiens, DisGeNET, all sources

UMLS: C0017672
Class: Sign or Symptom

Score below 0.1, mostly text-mined (11):
ARTN, CALCA, CRK, MAPK14, GDNF, MAPK1, AIMP2, GRAP2, AHSA1, RNF19A, POLDIP2
